# HMX1 (H6 family homeobox 1)

Organism: Homo sapiens
Source: ChEA3 tissue library, pancreas
Content: genes co-expressed with the factor in samples of this tissue

Co-expressed genes (300):
RPRM, LCN9, RBM46, TAC3, FOXA1, CPXM1, CASKIN1, BCAM, BHLHE23, ARID3A, NNAT, FAM171A2, HSPD1P18, HMGCS2, COL2A1, IGDCC3, PNMA3, PDE3A, RIMS4, CBARP, FIGNL2, IRX1, POU4F1, LLGL1, PABPC4L,
PLD3, CNR1, FZD7, NOTCH3, MAGEA4, MEX3B, DMRT3, VTN, RP5-961K14.1, FGF11, PYY, FGFR2, PROC, EFNB2, SLC32A1, NPHS2, IGF2BP1, SERPINF2, CD276, HNRNPA0, VWCE, GATA4, ARX, HS3ST4, CBX2,
WSB1, SSXP10, MARCKS, SOX1, CELSR2, HES1, MVB12B, AFP, LRRC4B, FAM8A4P, DPYSL4, SBK1, PCDH15, HIC2, APOE, PCDHGB4, PCDH19, BRINP2, NACAD, DIPK2A, RCOR2, AC104131.1, NINL, ZMYM3, BRSK1,
CKB, MEGF8, MED15P8, ADAMTS16, LAMA1, JPH3, CCDC8, ZNF385B, PLPPR3, C2CD4C, ARID3B, CAMSAP3, SAGE1, IRF2BP2, NRARP, ROR2, BTG2, KDM6B, SOX12, RP11-261B23.1, FAM181A, CPS1, CDH2, ZNF764, SULT1C4,
EFNB3, LRCH2, GUCA1A, MSI1, TRIM51BP, CT45A5, ANKS1A, CADM4, SLC34A3, MEX3A, GPRIN2, STC2, SMTNL2, EFS, KDM4B, CHGA, SP8, TDO2, TMEFF1, HEPH, NEUROD4, CERS1, CALCR, ATXN7L3, GPRC5C,
ACSS3, RTL9, NHLH1, RNF224, DSP, DCAF12L2, GPBAR1, DPY19L3, ADAMTS7, PPDPFL, LMX1B, LY6H, EXOC7, KCNJ18, RNF44, ZFTA, RASSF10, DPP10, GIP, GOLIM4, EPPK1, NEFL, PCDHB5, SOX3, FBN3,
RAD1P2, IGFBP2, CRABP1, DNMT3A, KCNH6, VANGL2, RP11-555K2.1, MAF, PALM, ISX, LCE1D, B4GALNT4, NRP2, NAV2, IGHVII-44-2, SLC26A11, QPRT, ZNF703, GPC2, EMID1, PRRC2B, AQP10, DBN1, GPR50, CKAP4,
LRRN2, CLSTN3, MLN, KCTD15, GAL3ST3, ZNF711, C2orf69P3, FOXA2, ZFP36L2, NDNF, MARK2P11, KDM5B, CCDC154, TMEM178A, KCTD12, RP11-433A19.2, WNT3A, COL26A1, IRX4, KIF26A, TLE3, TLCD4, CECR2, ELAVL2, RP4-761I2.5,
SLC2A3, ANXA13, PATZ1, DPYSL5, SLC2A1, ZNF219, GFRA3, LCE1E, PPP2R3B, SPINK13, BRSK2, PABPC5, UNCX, FAT2, KLHDC8B, RYR1, IL17A, MIDN, CH17-478G19.2, CACNA1I, BCL7A, NPY2R, KCNH8, LAMB1, PLCG1,
CT45A10, POU3F4, PCDHA11, RP11-555K2.2, NR2F6, CALML3, PPP1R3B, VPS37D, TMEM74B, TRH, CASK, FEV, RP11-671M22.4, PIEZO2, ELAPOR2, DLG5, CAMKV, RP11-40A7.2, AC009477.7, PFKFB4, OR13K1P, UBTFL7, PCDH8P1, SALL1, WEE1,
LA16C-2F2.5, MYCN, QRFPR, CTC-295J13.3, ZBTB39, TUBB2B, RP11-666A20.3, SSBP3, NIPSNAP1, RP11-540D14.8, NHSL1, PMEL, AC004006.2, FSCN1P1, TRIM49C, XAGE2, FOXP4, CADM3, DEFA6, SEZ6L, SOX11, AUTS2, FAM131B, MBD3L5, TP53INP1,
MAGED4B, GATA6, TYRL, ACTG1, IRS4, RP11-589F5.4, TCF3, IGHV7-40, PTPRS, OR5AW1P, OR51I2, PPP1R26, OR8A1, PLEKHG4B, FOLR1, AC138647.1, RP6-24A23.6, SDK2, EBF4, ARL5B, SCUBE3, BRD3, MAN2B1, PANX3, TMEM121B
